Cell type: Myeloid cell, Sciatic nerve
Species: Mus musculus
Database: CellMarker 2.0
Cell Ontology: CL:0000763
Papers: Analysis of the immune response to sciatic nerve injury identifies efferocytosis as a key mechanism of nerve debridement. eLife 2020 (PMID 33263277)
Tissue: Sciatic nerve
Condition: normal

Marker genes (6):
- Cd68 (CD68 antigen): experiment (PMID 33263277)
- Itgam (integrin alpha M): experiment (PMID 33263277)
- Aif1 (allograft inflammatory factor 1): experiment (PMID 33263277)
- Cx3cr1 (C-X3-C motif chemokine receptor 1): experiment (PMID 33263277)
- Adgre1 (adhesion G protein-coupled receptor E1): experiment (PMID 33263277)
- Cd209a (CD209a antigen): experiment (PMID 33263277)
